Organism: Mus musculus
Source: Enrichr library MGI Mammalian Phenotype Level 4 2024
Set type: genes associated with a phenotype
Resource: http://www.informatics.jax.org/

Genes (41):
- Lrrtm3 (leucine rich repeat transmembrane neuronal 3)
- Ppara (peroxisome proliferator activated receptor alpha)
- Prss12 (serine protease 12 neurotrypsin (motopsin))
- Grn (granulin)
- Csmd3 (CUB and Sushi multiple domains 3)
- Upf3b (UPF3 regulator of nonsense transcripts homolog B (yeast))
- Kif21b (kinesin family member 21B)
- Dlgap2 (DLG associated protein 2)
- Dipk1c (divergent protein kinase domain 1C)
- Ftsj1 (FtsJ RNA 2'-O-methyltransferase 1)
- Shank3 (SH3 and multiple ankyrin repeat domains 3)
- Dnajc30 (DnaJ heat shock protein family (Hsp40) member C30)
- Ythdf1 (YTH N6-methyladenosine RNA binding protein 1)
- Pak2 (p21 (RAC1) activated kinase 2)
- Kctd13 (potassium channel tetramerisation domain containing 13)
- Bbs4 (Bardet-Biedl syndrome 4)
- Tspan7 (tetraspanin 7)
- Tmem59 (transmembrane protein 59)
- Nedd9 (neural precursor cell expressed, developmentally down-regulated gene 9)
- Supt16 (SPT16, facilitates chromatin remodeling subunit)
- Smc3 (structural maintenance of chromosomes 3)
- Kdm5c (lysine demethylase 5C)
- Arf4 (ARF GTPase 4)
- Nexmif (neurite extension and migration factor)
- Caln1 (calneuron 1)
- Bbs5 (Bardet-Biedl syndrome 5)
- Elp2 (elongator acetyltransferase complex subunit 2)
- Susd4 (sushi domain containing 4)
- Nsmf (NMDA receptor synaptonuclear signaling and neuronal migration factor)
- Mir501 (microRNA 501)
- Git1 (GIT ArfGAP 1)
- Slc39a8 (solute carrier family 39 (metal ion transporter), member 8)
- Setd1a (SET domain containing 1A)
- Bbs1 (Bardet-Biedl syndrome 1)
- Zfp804a (zinc finger protein 804A)
- Foxo6 (forkhead box O6)
- Gpr88 (G-protein coupled receptor 88)
- Atp9a (ATPase, class II, type 9A)
- Fgf13 (fibroblast growth factor 13)
- Ube3b (ubiquitin protein ligase E3B)
- Vrk3 (vaccinia related kinase 3)

Gene list: Decreased Dendritic Spine Density MP:0020508
